Organism: Homo sapiens
Source: Probes & Drugs

Targets (9):
- SMN1 (survival of motor neuron 1, telomeric): biochemical pActivity 4.5
- RORC (RAR related orphan receptor C): biochemical pActivity 5.15
- TTR (transthyretin): biochemical pActivity 5.66
- TRPA1 (transient receptor potential cation channel subfamily A member 1): cellular pActivity 5.03
- KDM4E (lysine demethylase 4E): biochemical pActivity 4.45
- MAPT (microtubule associated protein tau): biochemical pActivity 5.75
- LMNA (lamin A/C): biochemical pActivity 4.45
- TP53 (tumor protein p53): biochemical pActivity 5.15
- CYP3A4 (cytochrome P450 family 3 subfamily A member 4): biochemical pActivity 5.0

Compound: TRIACETYLRESVERATROL
